Compounds and their targets, DGIdb
Organism: Homo sapiens

PMID27336223-Compound-10: RARB (TTD)
PMID27336223-Compound-8: RARB (TTD)
KCL-286: RARB (agonist; GuideToPharmacology)
BMS641: RARB (agonist; GuideToPharmacology)
AC261066: RARB (agonist; GuideToPharmacology)
IRX4310: RARB (inhibitor; ChEMBL); RARA (inhibitor; ChEMBL); RARG (inhibitor; ChEMBL)
AGN193109: RARB (inhibitor; GuideToPharmacology); RARA (inhibitor; GuideToPharmacology); RARG (inhibitor; GuideToPharmacology)
PMID27336223-Compound-9: RARG (TTD)
PMID27336223-Compound-11: RARG (TTD)
PMID27336223-Compound-13: RARG (TTD)
PMID27336223-Compound-15: RARG (TTD)
PMID27336223-Compound-12: RARG (TTD)
PMID27336223-Compound-14: RARG (TTD)
LGD-1550: RARG (TdgClinicalTrial); RARA (TdgClinicalTrial); RARB (TdgClinicalTrial)
TRIFAROTENE: RARG (agonist; ChEMBL, GuideToPharmacology, TTD); RARB (agonist; GuideToPharmacology); RARA (agonist; GuideToPharmacology)
PALOVAROTENE: RARG (agonist; ChEMBL, GuideToPharmacology, TTD, TdgClinicalTrial); RARA (TdgClinicalTrial); RARB (TdgClinicalTrial)
3-FLUORO-4-{[(2R)-2-HYDROXY-2-(5,5,8,8-TETRAMETHYL-5,6,7,8-TETRAHYDRO-2-NAPHTHALENYL)ACETYL]AMINO}BENZOIC ACID: RARG (agonist; GuideToPharmacology)
MM 11253: RARG (inhibitor; GuideToPharmacology)
CD2665: RARG (inhibitor; GuideToPharmacology)
BYROSTATIN 1: RASGRP1 (DTC)
RASGRP ACTIVATOR 1: RASGRP1 (activator; GuideToPharmacology); PRKCE (activator; GuideToPharmacology); PRKCA (activator; GuideToPharmacology)
LY3295668: RB1 (JAX-CKB)
VCN-01: RB1 (JAX-CKB)
ALA(1-NAPH)-PRO-CN: RBBP9 (inhibitor; GuideToPharmacology)
US8586571, 6: RBP4 (TTD)
US8853215, 3: RBP4 (TTD)
US9434727, 63: RBP4 (TTD)
US8586571, 36: RBP4 (TTD)
A1-10438: RBP4 (TTD)
US9434727, 120: RBP4 (TTD)
US9434727, 153: RBP4 (TTD)
US9434727, 40: RBP4 (TTD)
US9434727, 93: RBP4 (TTD)
US8586571, 12: RBP4 (TTD)
A1-10436: RBP4 (TTD)
A1120: RBP4 (inhibitor; GuideToPharmacology)
HTS-9915: RCE1 (DTC)
NSC-37136: RCE1 (DTC); CASP6 (DTC); CDC25B (DTC)
GNF-PF-763: RCE1 (DTC); HSD17B10 (DTC)
COMPOUND 3 [PMID: 17942791]: RCE1 (inhibitor; GuideToPharmacology)
